Transcription factor: BCL6B (BCL6B transcription repressor)
Species: Homo sapiens
Database: DoRothEA, low-confidence levels D and E
Confidence scale: A (highest, curated) to E (lowest, predicted from motifs or co-expression)

Confidence E, positive mode of regulation (716):
A4GALT, AADACL4, AASDHPPT, AASS, ABCA13, ABCA5, ABI3, ACAD10, ACAT2, ACKR3, ACVRL1, ADAM15, ADAMTS3, ADCY4, ADGRF1, ADGRF5, ADGRL2, ADGRL4, ADPGK, AEBP1, AFAP1L1, AFF3, AFMID, AGAP3, AIF1,
AIRIM, AKR1D1, ALAS2, ALKBH3, ALOX5AP, AMN1, ANGPT2, ANK3, ANKAR, ANKHD1-EIF4EBP3, ANO6, APLNR, AQP1, ARAP3, ARHGAP17, ARHGAP23, ARHGAP31, ARHGEF15, ARHGEF2, ARPP21, ASIC1, ASPM, ATAD3B, ATG9B, ATP6AP1L,
ATP8B2, AVPR2, B3GNT8, BAALC, BBS2, BCAM, BCORL1, BMERB1, BMP4, BST2, C2CD4B, C2CD4C, C8orf58, CA4, CACNA1E, CALB1, CALCOCO1, CAPS2, CARD10, CASKIN2, CASP10, CATSPERE, CBFA2T3, CBLB, CBLIF,
CC2D2A, CCDC102B, CCDC178, CCDC33, CCDC51, CCDC8, CCDC81, CCDC88C, CCL21, CCM2L, CCND3, CCRL2, CD34, CD36, CD38, CD69, CD74, CD79B, CD93, CDC42EP2, CDH5, CDH6, CDK11A, CDK12, CDKL1,
CDS1, CELSR3, CERCAM, CETP, CHCHD6, CHST1, CIITA, CLASP1, CLCNKB, CLDN5, CLEC14A, CLEC19A, CLEC1A, CLECL1, CLSPN, CMTM3, CNTNAP4, COA7, COL17A1, COL23A1, COL25A1, COX4I2, COXFA4L2, CPEB1, CPEB3,
CPEB4, CPNE4, CRB1, CRIP2, CSF1, CST11, CTHRC1, CTSG, CTSO, CWH43, CX3CL1, CXCL5, CYGB, CYREN, CYYR1, DBN1, DCAF1, DCHS1, DENND2A, DGKG, DHCR24, DIO2, DIPK2B, DLC1, DLL1,
DLL4, DMBT1, DNAAF3, DNAJC19, DOC2B, DOCK4, DOCK6, DRC9, DSE, DSP, DST, DUSP28, DYRK1A, DYSF, ECM2, ECSCR, EFCC1, EFNB2, EGFL7, EGR3, EHD2, EIF3E, EIF4G3, ELF5, ELK3,
ELOF1, EMC7, EMCN, ENOX1, ENTR1, EPHA2, EPHX1, EPHX4, ERG, ERP27, ESAM, ESM1, ETS1, ETV4, EVA1A, EXOC3L1, EXOC3L2, F2RL3, F8, FABP1, FABP6, FAM110D, FAM111A, FAM120B, FAM167B,
FAM43A, FANCI, FATE1, FBXL5, FBXW7, FDPS, FES, FGD5, FHL2, FKBP5, FLI1, FLT1, FLT4, FMNL3, FOXO1, FPGT, FPGT-TNNI3K, FRMD4B, FRS2, FSCN1, FSD1, FUT1, FYB2, FYN, GABRB2,
GABRD, GALNT14, GBE1, GBP3, GCA, GCN1, GCNT1, GCNT2, GEMIN8, GHR, GIMAP6, GINS1, GIPC3, GJA4, GLP2R, GLYR1, GNAI2, GNE, GNG11, GPD1L, GPHRA, GPR176, GPR4, GRPEL2, GSTA1,
GSTA2, GUCY2C, H2AC8, HDAC6, HECW2, HELQ, HEMGN, HIC1, HID1, HLA-E, HLF, HLX, HNRNPAB, HOXA13, HPGD, HRH1, HSD3B7, HSPA12B, HTR3B, HTR3D, HTRA2, HYAL2, IARS2, ICAM2, ICOSLG,
IFI27, IFNB1, IFT74, IFTAP, IGFBP4, IL1RN, IL22RA1, IL23A, IL23R, IL27RA, IL2RA, IL32, IL33, IL3RA, INAVA, INHBB, INO80C, INPP1, INPP5J, IPO4, IQSEC3, IRAK2, IRF4, IST1, ITGA6,
ITGAX, ITIH4, ITPKB, ITSN1, IWS1, IZUMO1, JCAD, JDP2, JMY, KANK3, KATNA1, KBTBD2, KCNK4, KCNN3, KCTD14, KDM1A, KHDC1, KIAA1328, KIF25, KIF26A, KIR2DL1, KIR2DS4, KIR2DS5, KITLG, KLHL13,
KLHL40, KMT2E, KNL1, KRT38, KRT72, KRTAP13-2, KRTAP22-2, KSR1, LAYN, LCA5L, LCE2D, LDB2, LDHC, LDLR, LHX6, LHX9, LMO7, LONP1, LOXHD1, LOXL2, LPIN1, LRIT2, LRRC31, LRRC32, LRTM3,
LTBP4, LTF, LXN, LYPD5, LZTS1, MAGI1, MALL, MAP3K11, MARCHF5, MARCKSL1, MCF2L, MDFI, ME3, MECOM, MEF2C, MEOX1, MESP2, MFNG, MGLL, MGME1, MICAL2, MIDEAS, MMRN2, MPP4, MRPS9,
MTRF1, MX2, MYC, MYCT1, MYO5C, MYOZ3, N4BP2, N4BP3, NAALADL1, NAB2, NAIP, NAV1, NBEA, NBL1, NCOR2, NDUFC2, NDUFC2-KCTD14, NEDD1, NES, NEURL1B, NFIB, NHEJ1, NHERF2, NIM1K, NLRC5,
NOG, NOL4L, NONO, NOS3, NOSTRIN, NOTCH1, NOTCH4, NOVA2, NPR1, NRARP, NRN1, NRP1, NRROS, NTRK2, NUCB1, NUP88, NUP93, NYNRIN, OAF, OAS2, OAS3, OIT3, OR14J1, OR3A1, OR51G1,
OR5L2, OR5M1, OR6C76, OR6F1, OR6Q1, OR8J3, OSBPL9, OTX1, OXR1, PABIR2, PAK2, PALD1, PALM, PAQR8, PARS2, PCDH10, PCDH12, PCDH17, PCDHA5, PCDHB11, PCDHGA1, PCDHGA3, PCNX2, PDGFB, PDPN,
PDZD11, PDZD2, PECAM1, PEMT, PHC3, PHF23, PHF8, PIK3C2B, PITPNM2, PKD1L1, PKD1L2, PKN3, PLA2G3, PLAT, PLEKHB1, PLEKHG1, PLEKHO2, PLK2, PLPBP, PLVAP, PLXND1, PMAIP1, PMFBP1, PML, PNKP,
PNP, PODXL, POLR1H, PPFIBP1, PPM1F, PPP1R26, PPP2R2A, PREX2, PRH1, PRICKLE1, PRKACB, PRKCH, PRKD2, PRKN, PRMT2IP, PROCR, PROS1, PRR29, PRRG3, PRTG, PRX, PSD4, PSMB9, PSMD2, PTHLH,
PTP4A1, PURA, PVRIG, RAB3IL1, RAB5A, RAD50, RAMP2, RAMP3, RAPGEF4, RAPGEF5, RARB, RASGRF2, RASGRP3, RASIP1, RBP5, RGS12, RGS3, RGS5, RHOC, RHOJ, RIPOR1, RIPOR2, RIPPLY1, RNF220, RNPS1,
ROBO4, RTN4RL2, RTTN, S1PR1, SAMD11, SAMD13, SAMD14, SAMD3, SCARF1, SCN10A, SCN11A, SCN3B, SCN4B, SDF2L1, SDK1, SDK2, SDSL, SEC61G, SELENOP, SEMA3E, SEMA3F, SEMA4C, SEMA6A, SEMA6B, SENP2,
SERPINA5, SERPINB8, SF3B1, SH2B3, SH2D1B, SH2D3C, SH3BP5L, SH3GLB1, SHANK3, SHROOM4, SIK3, SIPA1, SLC13A3, SLC16A13, SLC16A14, SLC17A4, SLC1A5, SLC23A3, SLC24A4, SLC26A4, SLC35G2, SLCO1C1, SLFN11, SMAD7, SMAGP,
SMARCE1, SMCO3, SMR3B, SMTN, SNAI1, SNCG, SNRK, SNRNP48, SNX5, SOCS2, SORL1, SOWAHD, SOX18, SOX7, SPG7, SPIDR, SPIN4, SPRY1, SRA1, SRRM3, SRSF11, SRXN1, ST8SIA4, STARD8, STC1,
STING1, STK32B, STK32C, STPG1, STT3A, STXBP1, SUPT3H, SV2B, SYNE2, SYNPO, SYT12, TAAR2, TAB2, TAL1, TAMALIN, TBC1D23, TBC1D8, TBK1, TBX3, TBXA2R, TCF15, TCF4, TCIM, TDO2, TDP1,
TEAD3, TERB2, TESC, TEX12, THSD1, TICAM1, TICRR, TIE1, TINAGL1, TIPE1, TK1, TM4SF1, TM4SF18, TMA7, TMC6, TMC7, TMEM233, TMEM247, TMEM255B, TMEM273, TMEM44, TMEM88, TMOD3, TMPRSS11D, TMX3,
TNC, TNFAIP1, TNFRSF10A, TNFRSF10D, TNFRSF11A, TNFRSF25, TNFRSF4, TNFSF15, TNIP3, TOP2A, TPM4, TPX2, TRAPPC10, TRGC1, TRIB3, TRIM33, TRIM72, TRIOBP, TRMT1, TRPM7, TRPV2, TRPV5, TSC1, TSC22D3, TSPAN18,
TSPAN9, TTC19, TUB, TXN, UBE2U, UBN1, UBR4, USHBP1, USP16, UTS2B, VCX3B, VEGFC, VEPH1, VGLL2, VIP, VPS8, VSIG2, WDPCP, WDR1, WIZ, WSCD1, XAF1, YLPM1, ZBTB18, ZBTB35,
ZBTB46, ZC3H12C, ZDHHC8, ZFP69, ZFYVE28, ZKSCAN5, ZMPSTE24, ZNF133, ZNF227, ZNF235, ZNF521, ZNF577, ZNF619, ZNF638, ZNF862, ZSCAN31
